Organism: Mus musculus
Source: Alliance of Genome Resources disease annotations
Evidence codes: IEA electronic annotation

Associated genes (1):
- Aifm1 (apoptosis-inducing factor, mitochondrion-associated 1): implicated via orthology, IEA based on AIFM1 (Hsa)

Disease: Charcot-Marie-Tooth disease X-linked recessive 4
A Charcot-Marie-Tooth disease X-linked that has material basis in mutation in the AIFM1 gene on chromosome Xq26.
Identifier: DOID:0110212
Synonyms: axonal motor-sensory neuropathy with deafness and mental retardation; Charcot-Marie-Tooth disease with deafness and mental retardation; Charcot-Marie-Tooth disease X-linked recessive, type 4; CMT4X; CMTX4; Cowchock syndrome
Parent terms: is a Charcot-Marie-Tooth disease type X; is a X-linked recessive disease; is a sensorineural hearing loss; is a X-Linked Intellectual Developmental Disorders
